Gene set: bipolar
Species: Homo sapiens
Database: Harmonizome dataset GeneRIF Biological Term Annotations
Set type: biological term
Association: gene-biological term associations from literature-supported statements describing functions of genes
Measurement: association by literature curation

Genes (354):
SYNJ1 AMD1 TLL2 CREM GNAL GRM3 MPPE1 EGFR BCL9 CRY1 NDST3 KIF15 ST8SIA2 NTNG2 FGFR2 CHRNB3 PAFAH1B1 MECP2 BRD1 SLC6A5 VAMP2 GRIN1 IMPA1 CDK5RAP2 NFIA
HSP90B1 PAWR CDC25C BUB1 TH AKTIP NR3C2 CCNB1 GABRA2 SCN1A ATP1A3 GRK2 DORIP1 TRPC5 ATP1A2 PCNT GNB3 PLK1 GRM7 CACNB2 MTHFR GRIN3A CBS CTNNB1 GRM1
CHRM2 TPH2 NR1D2 DYNC1LI1 FGF2 PIK3CA ITGB7 INPP1 MAOA GNB1L CENPA NNMT ARRB2 GNB4 TAAR6 DNMT1 VWF AFG1L SLC6A2 GPR50 NLGN3 UCP2 BCL2L1 ITIH3 GABRG2
AVPR1B ARHGDIB CSMD1 HTR2A VSX1 APOE DRD1 MAGI1 CIT SARM1 NQO1 NGF S100B SSTR5 MOG CAMK2A GRK1 NR1D1 ATP1A1 ALOX12 PI4K2B ENO2 GFAP FABP5 PON1
TACR1 PGD DRD2 SLC25A4 KIF2C FABP7 CNOT12 ACADS NTRK3 TRPM2 PRNP PALB2 XBP1 NEUROG1 SYMPK RTN4 VSX2 CKAP2 MIP BDNF AMBN IFNG HTR1B PLA2G6 CUX1
GABRR1 PRKCZ NCAN PPP1R1B GRM2 TNF GPR78 COMT SNAP25 AURKA TIMELESS GABRE GRIN2A CRHBP TNFRSF1A AKAP5 TNFRSF1B ASIC2 MCHR1 CCKBR NCAM1 GRK3 DAOA-AS1 DRD4 DUSP6
FYN ATF4 RGS4 CNP CRP DBH KCTD12 VAPA MAGI2 ADCY8 ZNF365 ANXA2 GDNF DDC MTNR1B SLC18A1 MDGA1 CLOCK SAT1 SPR CDK1 VAMP3 DIO2 DRD3 ADARB1
SLC6A4 HAUS8 MIR2682 SCN8A OPN5 SYNE1 OTX2 TPH1 NCOR2 GSTM1 LARS2 PPARD GABRA5 IL1R1 NAPG KIF11 FOXO3 ICAM1 SPI1 MYD88 CHRNA7 KMO BIRC5 RELN ARR3
DISC1 PER3 SYN2 ADCYAP1 SP4 CACNA2D4 GRIK4 MMP9 FABP3 SLC17A7 LASP1 PER2 SP8 GAD1 ASMT TREM1 MTRR SLC6A3 CRY2 VGF IMPA2 NOS1AP SLC18A2 DAOA HMGXB4
EGR3 SEZ6L TPX2 STX1A USP46 ERBB4 MIR137 HCAR3 AKT1 NF2 FADS2 KIF2A HTR2C PCDHA1 NOTCH4 HSPA5 NTNG1 NEUROG2 CREB1 C9orf72 YWHAE GRIN2B ACE KIFC1 ATF5
NR3C1 IGFBP2 NUMA1 NTF4 NCS1 DPYSL2 ABCB1 PCLO BRCA2 PDLIM5 BHLHE40 CACNA1C EGR2 DNAJB1 ERVW-1 IL1RN GSK3B TENM4 FAT1 BCL2 SLC2A2 CREBBP MMP10 RFX4 MC5R
TRPM1 DYNC1LI2 CDC14B CTLA4 P2RX7 PTGDS CEP192 VAMP7 DAO DGKH GABRB1 KDM6B HRH3 NDUFV2 IL1B YWHAH RAPGEF1 ABCA13 FMR1 MBL2 GRM6 BCHE ITIH4 IL6R IGF1
DTNBP1 PDE4A SYN3 TLR4 HTR1A TRPV6 RCC1 MLLT3 ZNF804A ANK3 SYK MAD2L1BP MMP3 CACNA1F NTRK2 RS1 CSNK1E GRIK3 ST3GAL1 HTR5A TOM1 NRG1 BMAL1 MIR212 RACK1
RORA GSTT1 CHRFAM7A DSCAM NPAS3 NR4A3 GADL1 ALDH2 TRIM21 MASP2 FKBP5 CTNND2 NOS1 CYP2D6 GABRB2 DGKZ SRR GRIK1 MAP9 ADCY9 ANKK1 DOCK9 ESR1 CRHR1 TSNAX
BCR SYNGR1 GCH1 CCL2
